Organism: Rattus norvegicus
Source: Alliance of Genome Resources disease annotations
Evidence codes: IEA electronic annotation

Associated genes (1):
- Klk4 (kallikrein-related peptidase 4): implicated via orthology, IEA based on KLK4 (Hsa)

Disease: amelogenesis imperfecta type 2A1
An amelogenesis imperfecta that has material basis in homozygous mutation in the kallikrein-4 gene (KLK4) on chromosome 19q13.
Identifier: DOID:0110057
Synonyms: AI2A1; amelogenesis imperfecta, hypomaturation type, IIA1; amelogenesis imperfecta pigmented hypomaturation type; amelogenesis imperfecta pigmented hypomaturation type 1; amelogenesis imperfecta type IIA1; KLK4-RELATED CONDITION
Parent terms: is a autosomal recessive disease; is a Amelogenesis Imperfecta Hypomaturation Type
